GO term: Cul4A-RING E3 ubiquitin ligase complex
Species: Mus musculus
Database: Gene Ontology annotations
Description: A ubiquitin ligase complex in which a cullin from the Cul4A subfamily and a RING domain protein form the catalytic core; substrate specificity is conferred by an adaptor protein.
Identifier: GO:0031464
Synonyms: CDL4 complex; CRL4 complex; cullin-RING ligase 4A; DCX complex
Parent terms: is a Cul4-RING E3 ubiquitin ligase complex
Aspect: cellular component
Evidence codes: EXP inferred from experiment; IBA biological aspect of ancestor; IEA electronic annotation; ISO sequence orthology; ISS sequence or structural similarity

Genes annotated directly (13):
- Arih1 (ariadne RBR E3 ubiquitin protein ligase 1): colocalizes with, ISS; IEA; ISO
- Cdkn1b (cyclin dependent kinase inhibitor 1B): part of, IEA
- Crbn (cereblon): part of, ISS; IBA; IEA; ISO
- Cul4a (cullin 4A): part of, EXP PMID:22118460; ISO; ISS; IBA; 1 more
- Cul4b (cullin 4B): part of, EXP PMID:22118460; IEA; ISO
- Dda1 (DET1 and DDB1 associated 1): part of, ISO
- Ddb1 (damage specific DNA binding protein 1): part of, EXP PMID:22118460; ISS; IEA; ISO
- Ddb2 (damage specific DNA binding protein 2): part of, EXP PMID:22118460; IEA; ISO
- Dtl (denticleless E3 ubiquitin protein ligase): part of, ISO; ISS; IEA
- Ercc8 (excision repaiross-complementing rodent repair deficiency, complementation group 8): part of, IBA; IEA; ISO
- Glmn (glomulin, FKBP associated protein): part of, ISO; IEA
- Rbx1 (ring-box 1): part of, EXP PMID:22118460; ISS; IEA; ISO
- Trpc4ap (transient receptor potential cation channel, subfamily C, member 4 associated protein): part of, IEA; ISS; IBA; ISO

Genes annotated directly: part of, IEA; ISO (5):
Wdtc1 Dcaf15 Dcaf1 Det1 Cop1
